# Crouzon syndrome

Organism: Drosophila melanogaster
Source: Alliance of Genome Resources disease annotations
Evidence codes: IEA electronic annotation

A craniosynostosis that involves premature fusion of certain skull bones. This early fusion prevents the skull from growing normally and affects the shape of the head and face. The disease is associated with mutations in the FGFR2 gene.

Associated genes (3):
- btl (breathless): implicated via orthology, IEA based on FGFR2 (Hsa), Fgfr2 (Mmu)
- htl (heartless): implicated via orthology, IEA based on FGFR2 (Hsa), Fgfr2 (Mmu)
- CG4849 (uncharacterized protein): implicated via orthology, IEA based on EFTUD2 (Hsa)

Further genes annotated to more specific terms (17):
- CG14543 (uncharacterized protein)
- Dhod (Dihydroorotate dehydrogenase)
- fd19B (forkhead domain 19B)
- Mhc (Myosin heavy chain)
- opa (odd paired)
- Polr1A (RNA polymerase I subunit A)
- Polr1B (RNA polymerase I subunit B)
- Polr1C (RNA polymerase I and III subunit C)
- Polr1D (RNA polymerase I and III subunit D)
- RpS28-like (Ribosomal protein S28-like)
- RpS28a (Ribosomal protein S28a)
- RpS28b (Ribosomal protein S28b)
- Sf3b2 (Splicing factor 3b subunit 2)
- spdi (split discs)
- Spx (Spliceosomal protein on the X)
- Src42A (Src oncogene at 42A)
- Src64B (Src oncogene at 64B)

Identifier: DOID:2339
Synonyms: CFD1; craniofacial dysarthroses; Craniofacial Dysarthrosis; craniofacial dysostoses; Craniofacial Dysostosis; Craniofacial Dysostosis Syndrome
Parent terms: is a craniosynostosis
Child terms with annotated genes: Crouzon syndrome-acanthosis nigricans syndrome (2); Freeman-Sheldon syndrome (1); oblique facial clefting 1 (1); Mandibulofacial Dysostosis (16)
